CHROMOSOME Xq26.3 DUPLICATION SYNDROME
Homo sapiens, DisGeNET, all sources

UMLS: C3891556
Class: Disease or Syndrome

Score below 0.1, mostly text-mined (8):
- GPR101 (G protein-coupled receptor 101)
- GH1 (growth hormone 1)
- AIP (AHR interacting HSP90 co-chaperone)
- IGF1 (insulin like growth factor 1)
- GHRH (growth hormone releasing hormone)
- STMN1 (stathmin 1)
- SST (somatostatin)
- TCF4 (transcription factor 4)
